PMC6745919-hs9-3-e270-s001.xlsx-Supplemental Table 2-SAHA Down
Homo sapiens, Enrichr library Rummagene signatures

Study: PMC6745919
Set type: gene sets mined from supplementary tables of open-access papers
Resource: https://rummagene.com/

Labelled down (105):
BST1, ARHGEF10L, COLEC12, S1PR3, CLEC10A, NLRP12, CREB5, SERPINA1, GHRL, PLBD1, NAIP, FAM222A, C1QC, NOD2, LILRB5, HK3, ARSG, CXCL6, KYNU, ADM2, ADAMDEC1, PGLYRP1, IRF7, ADI1, LILRA2,
PRSS36, LILRA4, C5AR1, CD300E, SYN1, LILRB2, PID1, CD68, FGR, GAS6, SLCO2B1, CD14, KCNS1, ZNF185, CTSO, FCN2, ACSS2, LILRA1, TMEM150B, ALOX12, LPAR1, COL17A1, GPBAR1, LILRA6, VWF,
IL18BP, RIN1, NUPR1, SLC2A9, CAVIN3, PHYHD1, MMP25, HPR, FCN1, MS4A14, CIDEB, CCL22, NCF2, THBD, AGMAT, MYCL, RAD9B, KDM7A, MEFV, MYCLP1, RGL1, ZNF532, BPI, GTF2IRD2, ACOX2,
IGSF6, CD300C, CRTAM, SLC11A1, PLEC, MAF, RELB, C1QB, C1QA, CXCL5, GP1BA, OSGIN1, NLRC4, CD163, CYP4F3, GPNMB, PLA2G7, LILRA5, SULF2, LILRA3, LRG1, SLC6A12, PTGIR, GTF2IRD2B, ME1,
OLFML2B, LILRB1, MAFB, HP, FPR1
